# DNA-binding transcription activator activity, RNA polymerase II-specific

Organism: Xenopus tropicalis
Source: Gene Ontology annotations
Aspect: molecular function
Evidence codes: IBA biological aspect of ancestor; IEA electronic annotation; ISS sequence or structural similarity

A DNA-binding transcription factor activity that activates or increases transcription of specific gene sets transcribed by RNA polymerase II.

Genes annotated directly (4):
- foxo1 (forkhead box O1): enables, ISS
- tcf21 (transcription factor 21): enables, ISS
- tfcp2 (transcription factor CP2): enables, IEA; IBA
- znf750 (zinc finger protein 750): enables, ISS; IBA

Genes annotated directly: enables, IEA (18):
- bix1 (brachyury-inducible homeobox 1, gene 1)
- bix1.2 (brachyury-inducible homeobox 1, gene 2)
- bix1.4 (brachyury-inducible homeobox 1, gene 4)
- bix1.5 (brachyury-inducible homeobox 1, gene 5)
- bix1.6 (brachyury-inducible homeobox 1, gene 6)
- ehf (ETS homologous factor)
- elf3 (E74 like ETS transcription factor 3)
- gabpa (GA binding protein transcription factor subunit alpha)
- gcm1 (glial cells missing transcription factor 1)
- gcm2 (glial cells missing homolog 2)
- irf4 (interferon regulatory factor 4)
- LOC100491743 (homeobox protein Mix.1-like)
- nfyb (nuclear transcription factor Y subunit beta)
- nr1h4 (nuclear receptor subfamily 1 group H member 4)
- rbpj (recombination signal binding protein for immunoglobulin kappa J region)
- smad2 (SMAD family member 2)
- sox30 (SRY-box transcription factor 30)
- usf1 (upstream transcription factor 1)

Genes annotated directly: enables, IBA (95):
alx4, atf4, atf5, atf5.2, ctcf, ddit3, e4f1, foxh1, gmeb1, gmeb2, grhl1, grhl3, LOC100487471, LOC100487805, LOC100487959, LOC100488006, LOC100488129, LOC100488817, LOC100490559, LOC100493189, LOC100498439, LOC101730373, LOC101731414, LOC101731620, LOC101731727,
LOC101732003, LOC101732149, LOC101732321, LOC101732411, LOC101732603, LOC101732880, LOC101733844, LOC101733951, LOC105945406, LOC105945412, LOC105945439, LOC108644467, LOC108644777, LOC108644828, LOC108644830, LOC108647837, LOC108648782, LOC108648858, LOC116406478, LOC116406487, LOC116406510, LOC116407568, LOC116407977, LOC116409531, LOC116411615,
mecom, meis1, meis2, MGC146893, nyap2, pbx2, pbx3, plag1, prdm16, prdm5, rreb1, sox1, sox11, sox12, sox14, sox15, sox17a, sox17b, sox18, sox2, sox21, sox3, sox4, sox7, tfap2a,
tfap2b, tfap2c, tfap2d, tfap2e, tfcp2l1, ubp1, usf3, vegfd, zbtb17, zfat, znf250, znf276, znf329, znf341, znf350, znf407, znf423, znf554, znf770, znf852

Identifier: GO:0001228
Synonyms: RNA polymerase II transcription regulatory region sequence-specific DNA binding transcription factor activity involved in positive regulation of transcription; transcriptional activator activity, RNA polymerase II transcription regulatory region sequence-specific DNA binding
Parent terms: is a DNA-binding transcription factor activity, RNA polymerase II-specific; is a DNA-binding transcription activator activity
